Disease: Ventricular Fibrillation, Paroxysmal Familial, 1
Species: Rattus norvegicus
Database: Rat Genome Database disease ontology annotations
Identifier: DOID:9008112
Synonyms: VENTRICULAR FIBRILLATION, PAROXYSMAL FAMILIAL, TYPE 1; VF1
Parent terms: is a Paroxysmal Ventricular Fibrillation
Evidence codes: ISO sequence orthology

Genes annotated directly (2):
- Dpp6 (dipeptidyl peptidase like 6): ISO from ClinVar PMID:25741868
- Scn5a (sodium voltage-gated channel alpha subunit 5): ISO from ClinVar PMID:10508990; ISO from ClinVar PMID:30079003 | susceptibility, ISO from OMIM
